microRNA set: KLF7-IT1
Species: Homo sapiens
Database: miEAA, NPInter mature

microRNAs (1):
- hsa-miR-106a-3p
